Organism: Canis lupus familiaris
Source: Gene Ontology annotations
Aspect: cellular component
Evidence codes: IEA electronic annotation

Genes annotated directly (1):
- NUMA1 (nuclear mitotic apparatus protein 1): located in, IEA

GO term: cytoplasmic microtubule bundle
Any microtubule bundle that is part of a cytoplasm.
Identifier: GO:1905720
Synonyms: microtubule bundle of cytoplasm; microtubule fascicle of cytoplasm
Parent terms: is a microtubule bundle; part of cytoplasm
